Organism: Homo sapiens
Source: Harmonizome dataset DisGeNET Gene-Phenotype Associations
Set type: phenotype
Association: gene-phenotype associations curated from genetic association studies
Measurement: genetic association by data aggregation from genome-wide association and other genetic association studies

Genes (9):
- EPS8 (EGFR pathway substrate 8, signaling adaptor)
- PMS1 (PMS1 homolog 1, mismatch repair system component)
- TEX14 (testis expressed 14, intercellular bridge forming factor)
- SLC17A1 (solute carrier family 17 member 1)
- DHX38 (DEAH-box helicase 38)
- TMPRSS6 (transmembrane serine protease 6)
- TXNL4B (thioredoxin like 4B)
- HFE (homeostatic iron regulator)
- CLDN10 (claudin 10)

Gene list: Ferritin Measurement
Link: https://www.disgenet.org/browser/0/1/0/C0373607
